Viremia
Rattus norvegicus, Rat Genome Database disease ontology annotations

The presence of viruses in the blood.

Identifier: DOID:9008707
Synonyms: Viremias
Parent terms: is a Sepsis; is a viral infectious disease
Evidence codes: ISO sequence orthology

Genes annotated directly (4):
- Il2rb (interleukin 2 receptor subunit beta): ISO PMID:29307521
- Bst2 (bone marrow stromal cell antigen 2): ISO PMID:28381565
- Psmb9 (proteasome 20S subunit beta 9): ISO from ClinVar PMID:34819510
- Tbce (tubulin folding cofactor E): ISO from ClinVar PMID:16199547
